microRNA set: NBEAL2
Species: Homo sapiens
Database: miEAA, miRTarBase mature

microRNAs (1):
hsa-miR-93-5p
